Organism: Pseudomonas aeruginosa PAO1
Source: Gene Ontology annotations
Aspect: molecular function
Evidence codes: IEA electronic annotation

Genes annotated directly: enables, IEA (19):
- msuD (methanesulfonate monooxygenase)
- PA0310 (hypothetical protein)
- PA0858 (hypothetical protein)
- PA1186 (hypothetical protein)
- PA2090 (hypothetical protein)
- PA2326 (hypothetical protein)
- PA2348 (hypothetical protein)
- PA2475 (cytochrome P450)
- PA2483 (hypothetical protein)
- PA2598 (hypothetical protein)
- PA2600 (hypothetical protein)
- PA3331 (cytochrome P450)
- PA3444 (alkanesulfonate monooxygenase)
- PA3679 (hypothetical protein)
- PA3954 (hypothetical protein)
- PA4155 (hypothetical protein)
- PA4515 (hydroxylase)
- PA5221 (2-octaprenyl-3-methyl-6-methoxy-1,4-benzoquinol hydroxylase)
- ubiH (2-octaprenyl-6-methoxyphenyl hydroxylase)

Further genes annotated to more specific terms (38):
alkB1 alkB2 ambC ambD bphO desA desB fhp hpaA PA0147 PA0187 PA0193 PA0194 PA0655 PA1208 PA1213 PA1218 PA1538 PA1790 PA1894 PA2097 PA2310 PA2324 PA2325 PA2346
PA2347 PA2630 PA3306 PA4191 phhA phzS pigA pobA pqsH pqsL pvcB pvdP tauD

GO term: oxidoreductase activity, acting on paired donors, with incorporation or reduction of molecular oxygen
Catalysis of an oxidation-reduction (redox) reaction in which hydrogen or electrons are transferred from each of two donors, and molecular oxygen is reduced or incorporated into a donor.
Identifier: GO:0016705
Parent terms: is a oxidoreductase activity
Child terms with annotated genes: 3-demethoxyubiquinol 3-hydroxylase activity (1); 2-oxoglutarate-dependent dioxygenase activity (17); oxidoreductase activity, acting on paired donors, with incorporation or reduction of molecular oxygen, NAD(P)H as one donor, and incorporation of two atoms of oxygen into one donor (1); oxidoreductase activity, acting on paired donors, with incorporation or reduction of molecular oxygen, NAD(P)H as one donor, and incorporation of one atom of oxygen (10); oxidoreductase activity, acting on paired donors, with incorporation or reduction of molecular oxygen, reduced flavin or flavoprotein as one donor, and incorporation of one atom of oxygen (13); oxidoreductase activity, acting on paired donors, with incorporation or reduction of molecular oxygen, reduced iron-sulfur protein as one donor, and incorporation of one atom of oxygen (2); oxidoreductase activity, acting on paired donors, with incorporation or reduction of molecular oxygen, reduced pteridine as one donor, and incorporation of one atom of oxygen (1); oxidoreductase activity, acting on paired donors, with incorporation or reduction of molecular oxygen, another compound as one donor, and incorporation of one atom of oxygen (1); oxidoreductase activity, acting on paired donors, with oxidation of a pair of donors resulting in the reduction of molecular oxygen to two molecules of water (2); tRNA 2-(methylsulfanyl)-N(6)-isopentenyladenosine(37) hydroxylase activity (1)
